chr20 63238779 63286866
Homo sapiens, miEAA, miRBase Cluster precursor

microRNAs (2):
hsa-mir-3196, hsa-mir-4326
